CODAS syndrome
Homo sapiens, Enrichr library Rare Diseases AutoRIF ARCHS4 Predictions

Set type: genes associated with a disease
Resource: https://amp.pharm.mssm.edu/geneshot/

Genes (200):
SPAG5, PDIA6, PPM1G, SLC3A2, U2AF2, SMG5, PA2G4, NOMO1, SHMT2, AFG3L2, SNRPB, NACC1, NCAPG2, EIF4H, POLRMT, MCM7, SLC39A7, KIF2C, SERBP1, ATAD3A, THOP1, PRPF19, NDUFV1, ICMT, RAD23B,
PSMD3, GART, PTGES2, EIF3B, TMED9, TTLL12, PABPC4, XPOT, PARP1, TRIM28, EEF2, CANX, EIF5A, DDX21, ADAM15, PKM, NME2, GARS1, TUFM, YBX1, CCDC47, CALR, PHB1, KIFC1, AK2,
UPF1, DKC1, KHSRP, MRPL4, HYOU1, IMPDH2, PPIA, CDC45, LARP1, SRM, MTHFD1, CARM1, CYC1, EIF3C, VDAC1, TRAP1, SRRT, USP5, HSPD1, EPRS1, VARS1, PDIA4, SMARCD2, PPP1R14B, IARS2,
ALDOA, SURF4, HNRNPAB, NFE2L1, ENTR1, CHERP, CLUH, SPR, AHCY, DDX54, HSPA9, DNAJC11, MAZ, C1QBP, DDB1, NSUN2, CCT3, BSG, PHF19, PYCR1, PPIB, MCM3, RRS1, ADRM1, NELFB,
ILF3, CDC37, MCM2, NOP2, MDH2, RPL12, WDR5, RANGAP1, SSRP1, PRKCSH, SLC25A10, FEN1, MLEC, DHX37, HNRNPL, NOC2L, IPO7, TRAF7, GANAB, ISOC2, IPO4, PRMT1, P4HB, PDAP1, SLC1A5,
SENP3, MYBL2, STIP1, TSR1, LRRC59, HNRNPF, HDGF, ETF1, CAD, IRAK1, VCP, SLC27A4, GCN1, JPT2, EIF4G1, E2F1, FOXM1, CCT6A, AKT1S1, TCOF1, LRPPRC, NUP188, AARS1, TOMM40, SDF4,
MRPL37, RPL8, PRPF8, MOGS, POLD1, RCC1, RCC2, MT-CO3, ZNF598, NOP14, HDLBP, CCT7, AP3D1, PPAN, INCENP, NUP205, PRPS1, PES1, IARS1, SEC61A1, CERS2, NOP9, TPX2, NCAPD2, FBL,
PTBP1, KPNB1, CCT5, MRPL12, NOLC1, RPN1, ALYREF, SLC4A2, LMNB2, CCDC86, TK1, SLC7A5, RPS2P5, DAZAP1, MYBBP1A, YARS1, BLTP2, SND1, SMPD4, TAF15, TARS1, MCM4, PRRC2A, FKBP4, PTPA
